GDP-mannose metabolic process
Sus scrofa, Gene Ontology annotations

The chemical reactions and pathways involving GDP-mannose, a substance composed of mannose in glycosidic linkage with guanosine diphosphate.

Identifier: GO:0019673
Synonyms: GDP-mannose metabolism
Parent terms: is a nucleotide-sugar metabolic process
Child terms with annotated genes: GDP-mannose biosynthetic process (6); 'de novo' GDP-L-fucose biosynthetic process (3)
Aspect: biological process
Evidence codes: IEA electronic annotation; ISS sequence or structural similarity

Genes annotated directly (2):
- GMDS (GDP-mannose 4,6-dehydratase): involved in, IEA; ISS
- GMPPB (GDP-mannose pyrophosphorylase B): involved in, IEA

Further genes annotated to more specific terms (7):
A0A287AHT6 GFUS GMPPA MPI PMM1 PMM2 SLC35C1
